Nicotiana langsdorffii: curated Gene Ontology annotations
Source: UniProt-GOA
Evidence codes: IDA direct assay; IEP expression pattern

alpha-pinene biosynthetic process (biological process, GO:0046248)
- TER (Terpineol synthase, chloroplastic): involved in, IDA PMID:21527560

circadian rhythm (biological process, GO:0007623)
- TER: involved in, IEP PMID:21527560

green leaf volatile biosynthetic process (biological process, GO:0010597)
- TER: involved in, IDA PMID:21527560

limonene biosynthetic process (biological process, GO:0046250)
- TER: involved in, IDA PMID:21527560

terpenoid biosynthetic process (biological process, GO:0016114)
- TER: involved in, IDA PMID:21527560

1,8-cineole synthase activity (molecular function, GO:0102313)
- TER: enables, IDA PMID:21527560

myrcene synthase activity (molecular function, GO:0050551)
- TER: enables, IDA PMID:21527560

pinene synthase activity (molecular function, GO:0050550)
- TER: enables, IDA PMID:21527560

sabinene synthase activity (molecular function, GO:0080015)
- TER: enables, IDA PMID:21527560
